Disease: autosomal recessive nonsyndromic deafness 21
Species: Caenorhabditis elegans
Database: Alliance of Genome Resources disease annotations
Description: An autosomal recessive nonsyndromic deafness that is characterized by prelingual onset with severe to profound, stable hearing loss and has material basis in mutation in the TECTA gene on chromosome 11q23.3.
Identifier: DOID:0110479
Synonyms: autosomal recessive deafness 21; autosomal recessive nonsyndromic hearing loss 21; DEAFNESS, NEUROSENSORY AUTOSOMAL RECESSIVE 21; DFNB21
Parent terms: is a autosomal recessive nonsyndromic deafness
Evidence codes: IEA electronic annotation

Associated genes (1):
- T01D3.6 (IgGFc-binding protein-like): implicated via orthology, IEA based on TECTA (Hsa)
